microRNA set: chr3 23150352 23151542
Species: Rattus norvegicus
Database: miEAA, miRBase Cluster precursor

microRNAs (2):
rno-mir-181a-2 rno-mir-181b-2
